Organism: Drosophila melanogaster
Source: FlyBase phenotype annotations (phenotypic class, or the anatomical structure affected)

Genes whose perturbation gives this phenotype (3):
- Cpes (Ceramide phosphoethanolamine synthase): Cpes<KO> PMID:30185559
- Pka-C3 (Protein kinase, cAMP-dependent, catalytic subunit 3): Pka-C3<UAS.cBa> (male) PMID:18945896
- sws (swiss cheese): sws<1> PMID:18945896

Further genes annotated to more specific terms (178):
Bacc, CG8004, dock, Nrg, MCPH1, mbm, SNF4Agamma, lwr, robo3, bun, chico, CkIIbeta, Ptpmeg, retn, robo2, mud, ph-p, Nipped-B, SmB, qvr, futsch, nub, Nedd8, Ir64a, Dscam1,
EcR, drpr, Nos, toy, Cdc42, mbmC, Mrtf, DAAM, ccb, Mgat1, brp, drosha, Chi, Hr51, Rpn6, plum, sli, per, spt4, ssh, nob, sick, 14-3-3zeta, Orc3, Cdk5alpha,
CG13377, CG32572, Mtl, kug, Nab2, sgl, Vav, ebo, Graf, Synj, ena, msi, lz, fmb, PsGEF, cas, chic, sni, Atg1, ct, inc, drl, gig, N, aux,
Lar, Src64B, kis, Ir76b, cib, GluClalpha, Drl-2, tsr, sle, Vap33, LIMK1, ab, Cyfip, Hrb27C, dati, Pgam5, Act5C, Vps13, TfAP-2, Sema5c, velo, cex, trio, mats, comm,
TkR99D, PRL-1, tay, acj6, bwa, Remo, ecd, oc, CG3638, mbr, mys, eas, neur, ey, PlexB, Pen, tum, Lis-1, stan, Top2, RhoGAP71E, Tao, mam, exd, Eph,
Eip75B, fne, Uba1, Fmr1, Fas2, Dhc64C, shot, Sumo, dsh, sqh, dare, fuss, Rho1, fru, lola, vvl, hrn, ccd, bst, lab, pdm3, CadN, Spt5, usp, FoxP,
Ten-a, twf, Ephrin, Git, ap, vap, rut, Prosap, Pink1, tap, Rac1, Rpn8, milt, SMC1, amn, dac, babo, cxb, tup, Wnt5, robl, rg, fdl, Ube3a, mbd,
mbt, Mcm3, enok

Phenotype: adult cerebrum
The cerebral ganglion, minus the optic lobes. It includes part of the protocerebrum (without the optic lobes), the deutocerebrum and the tritocerebrum.
Identifier: FBbt:00007050
Parent terms: is a ganglion; part of adult central brain; part of adult cerebral ganglion
Child terms with annotated genes: adult central complex (49); adult mushroom body (126); cell body rind of adult mushroom body calyx (1); adult deutocerebrum (37); adult tritocerebrum (3); lateral complex (1); ventromedial neuropils (1); inferior neuropils (1); ventrolateral neuropils (1)
